pentose-phosphate shunt, non-oxidative branch
Candida tropicalis MYA-3404, Gene Ontology annotations

The branch of the pentose-phosphate shunt which does not involve oxidation reactions. It comprises a series of sugar phosphate interconversions, starting with ribulose 5-P and producing fructose 6-P and glyceraldehyde 3-P.

Identifier: GO:0009052
Synonyms: pentose phosphate pathway, non-oxidative branch; pentose phosphate shunt, non-oxidative branch; pentose-phosphate pathway, non-oxidative branch
Parent terms: is a generation of precursor metabolites and energy; is a glyceraldehyde-3-phosphate metabolic process; part of pentose-phosphate shunt
Aspect: biological process
Evidence codes: IEA electronic annotation

Genes annotated directly (1):
- RKI1 (ribose-5-phosphate isomerase): acts upstream of or within, IEA
